GO0006693 prostaglandin metabolic process
Homo sapiens, miEAA, miRWalk GO mature

microRNAs (31):
hsa-let-7a-5p, hsa-miR-335-5p, hsa-miR-124-3p, hsa-miR-363-3p, hsa-miR-132-3p, hsa-miR-125b-5p, hsa-miR-193b-3p, hsa-let-7e-5p, hsa-miR-652-3p, hsa-miR-744-5p, hsa-miR-101-3p, hsa-miR-137-3p, hsa-miR-128-3p, hsa-miR-26b-5p, hsa-miR-1908-5p, hsa-miR-98-5p, hsa-miR-296-3p, hsa-miR-17-5p, hsa-miR-320a-3p, hsa-miR-92b-5p, hsa-miR-99a-5p, hsa-miR-16-5p, hsa-miR-3934-5p, hsa-let-7c-5p, hsa-miR-155-5p,
hsa-let-7b-5p, hsa-miR-484, hsa-miR-615-3p, hsa-miR-181a-5p, hsa-miR-143-3p, hsa-miR-100-5p
